# LINC02279

Organism: Homo sapiens
Source: Enrichr library lncHUB lncRNA Co-Expression
Set type: genes whose expression correlates most with the named gene across public RNA-seq samples
Resource: https://amp.pharm.mssm.edu/lnchub/

Genes (100):
ALDH8A1, ANKDD1B, ANKRD9, AQP6, ARAP1, ATP6V0A4, ATP6V0D2, ATP6V1A, ATP6V1B1, ATP6V1D, ATP6V1G3, BSND, C3orf18, C4orf51, CHCHD10, CKMT2, CLCNKB, CLDN8, CLN8, CLNK, CPT1B, CPXM2, CR1L, CYP26C1, DCPS,
DEFB1, DGLUCY, DMRT2, DUSP15, ERP27, ESRRA, FAM24B, FBN3, FGF9, FOXI1, FYB2, GABARAPL1, GALNT17, GCGR, GLDN, HAGHL, HSD11B2, INSYN1, KATNAL2, KBTBD12, KLHL3, KLK15, KRTAP5-3, KRTAP5-7, KRTAP5-8,
LAMB4, LOC107983987, LOXHD1, LRRC14B, MOB1B, MUC20, MYO1H, NDUFA6, NRG2, ODAD3, OGDHL, OXCT1, PACRG, PIM3, PLA2G4F, PLCG2, PLCL2, PPARGC1A, PRKAG2, PVALB, RAB40B, RTP2, SH2B1, SLC39A13, SLC43A2,
SLC4A9, SMIM34, SMIM5, STAP1, SULT1C2, SVOPL, SYT17, TANGO2, TBC1D1, TBC1D14, TBX15, TIMD4, TIPE3, TMEM101, TMEM129, TMEM213, TMEM255A, TMEM38A, TMEM51, TMEM61, TRIM50, TSPAN5, UAP1L1, VWA5B1, WFIKKN1
